Organism: Drosophila melanogaster
Source: Alliance of Genome Resources curated wild-type expression

Genes expressed here (15):
- Tre1 (Trapped in endoderm 1): (embryonic stage 12, RNA in situ); (embryonic stage 11, RNA in situ)
- Ance (Angiotensin converting enzyme): (embryonic stage 12, RNA in situ) PMID:7547464
- wgn (wengen): (embryonic stage 11, RNA in situ); (embryonic stage 12, RNA in situ)
- rho (rhomboid): (embryonic stage 12, RNA in situ); (embryonic stage 11, RNA in situ)
- bib (big brain): (embryonic stage 11, RNA in situ); (embryonic stage 12, RNA in situ)
- how (held out wings): (embryonic stage 12, RNA in situ); (embryonic stage 11, RNA in situ)
- htl (heartless): (embryonic stage 11, RNA in situ); (embryonic stage 12, RNA in situ)
- CG9743 (uncharacterized protein): (embryonic stage 11, RNA in situ); (embryonic stage 12, RNA in situ)
- odd (odd skipped): (embryonic stage 12, RNA in situ); (embryonic stage 11, RNA in situ)
- vkg (viking): (embryonic stage 12, RNA in situ); (embryonic stage 11, RNA in situ)
- CG4829 (uncharacterized protein): (embryonic stage 11, RNA in situ); (embryonic stage 12, RNA in situ)
- Hand (hand): (embryonic stage 12, RNA in situ) PMID:12424518; (embryonic stage 13, RNA in situ) PMID:12424518; 3 more
- eve (even skipped): (embryonic stage 10, in situ reporter) PMID:18430414; (embryonic stage 10, immunohistochemistry) PMID:24086746; 4 more
- apt (apontic): (embryonic stage 11, RNA in situ); (embryonic stage 12, RNA in situ)
- zfh1 (Zn finger homeodomain 1): (embryonic stage 12, RNA in situ); (embryonic stage 11, RNA in situ)

Structure: pericardial cell primordium
A(n) primordium that develops into some pericardial cell. It develops from some cardiogenic mesoderm.
Identifier: FBbt:00005466
Parent terms: is a developing embryonic structure; is a circulatory system primordium; is a trunk mesoderm derivative; part of dorsal closure embryo
